Infantile hypophosphatasia
Homo sapiens, DisGeNET, all sources

UMLS: C0268412
Class: Disease or Syndrome

Score 0.3 or more (1):
- ALPL (alkaline phosphatase, biomineralization associated)

Score below 0.1, mostly text-mined (11):
ALPP, ATHS, SLPI, CCL27, ATRNL1, PDLIM3, NAT10, ASRGL1, TMUB1, CACNA1F, ATAD1
